# Stickler Syndrome, Type V

Organism: Homo sapiens
Source: Rat Genome Database disease ontology annotations
Evidence codes: IAGP association of genotype and phenotype

Genes annotated directly (1):
- COL9A2 (collagen type IX alpha 2 chain): IAGP from ClinVar; IAGP from OMIM; IAGP from ClinVar PMID:10364514; 3 more

Identifier: DOID:9002691
Synonyms: Oculoskeletal dysplasia 2; Stickler Syndrome, Type 5; STL5
Parent terms: is a Stickler syndrome
